Disease: spinocerebellar ataxia 27B
Species: Caenorhabditis elegans
Database: Alliance of Genome Resources disease annotations
Description: An autosomal dominant cerebellar ataxia that is characterized by the onset of gait and appendicular ataxia in adulthood, usually around age 55 (range 30 to late eighties) and has material basis in heterozygous GAA(n) trinucleotide repeat expansion in the FGF14 gene on chromosome 13q33.
Identifier: DOID:0061137
Synonyms: SCA27B; spinocerebellar ataxia 27B, late-onset; spinocerebellar ataxia type 27B
Parent terms: is a autosomal dominant cerebellar ataxia
Evidence codes: IEA electronic annotation

Associated genes (1):
- let-756 (Protein let-756): implicated via orthology, IEA based on FGF14 (Hsa)
